ZNF582 (Homo sapiens): relations recorded in MSigDB transcription factor motif sets

ZNF582 has its expression controlled by NFE2L1; STAT1; STAT5B.